Gene list: BIOCARTA_IL5_PATHWAY
Species: Mus musculus
Database: MSigDB 2026.2.Mm, BioCarta pathways
Description: IL 5 Signaling Pathway. IL-5 is an inflammatory signaling molecule that primarily stimulates eosinophil proliferation, maturation and activation. Eosinophils are leukocytes involved in inflammatory responses that defend against parasites and cause some aspects of asthma, allergic reactions, and perhaps autoimmune disorders. The action of IL-5 begins with an immune response in tissues, such as activation of macrophages and T cells that secrete IL-1, IL-4 and IL-6. The immune response can lead to IL-5 secretion by T cells, eosinophils and mast cells. Secreted IL-5 stimulates production and maturation of eosinophils in bone marrow that migrate to tissues in response to eotaxin and release factors that damage tissues, causing some of the undesirable consequences of inflammation. The receptor for IL-5 is a heterodimer of an alpha subunit that is required for IL-5 selective binding and a beta subunit that is also part of the IL-3 and GM-CSF receptors. Binding of IL-5 to the IL-5 receptor at the cell surface activates JAK/STAT signaling pathways that regulate transcription, proliferation, and differentiation.

Members (8):
- Ccl11 (C-C motif chemokine ligand 11)
- Ccr3 (C-C motif chemokine receptor 3)
- Cd4 (CD4 antigen)
- Il1b (interleukin 1 beta)
- Il4 (interleukin 4)
- Il5 (interleukin 5)
- Il5ra (interleukin 5 receptor, alpha)
- Il6 (interleukin 6)
